Organism: Mus musculus
Source: Mouse Genome Informatics, Mammalian Phenotype annotations of single-gene genotypes

Genes whose perturbation gives this phenotype (3):
- Foxh1 (forkhead box H1): Foxh1<b2b2662Clo>/Foxh1<b2b2662Clo>
- Hoxb4 (homeobox B4): Hoxb4<tm1Nrm>/Hoxb4<tm1Nrm> PMID:11518511
- Tfap2a (transcription factor AP-2, alpha): Tfap2a<tm1Will>/Tfap2a<tm1Will> PMID:11744375

Phenotype: absent pericardium
absence of the fibroserous membrane covering the heart and beginning of the great vessels
Identifier: MP:0003388
Synonyms: absent pericardial sac; pericardial agenesis
Parent terms: is a abnormal pericardium morphology
